Organism: Mus musculus (genes given as human orthologs)
Source: Harmonizome dataset MPO Gene-Phenotype Associations
Set type: phenotype
Association: gene-phenotype associations from phenotyping studies of knockout mice
Measurement: association by various assays depending on phenotype

Genes (12):
F13A1, FGA, LOX, AMHR2, RUNX1, CBFB, NOTCH1, ENG, FGG, PKP2, ATP7A, GPR4

Gene list: hemoperitoneum
Accumulation of blood in the peritoneal cavity owing to internal hemorrhage. (Human Phenotype Ontology, HP_0011854)
Link: http://www.informatics.jax.org/searches/Phat.cgi?id=MP:0005435
